Gene group: Acetyl-CoA carboxylase family (ACAC)
Species: Homo sapiens
Database: HGNC gene groups
Description: Acetyl-coenzyme A carboxylases (commonly called ACCs) have crucial roles in fatty acid metabolism in most living organisms. Acetyl-coenzyme A carboxylase is a biotin-dependent enzyme and catalyzes the carboxylation of acetyl-CoA to produce malonyl-CoA through its two catalytic activities, biotin carboxylase (BC) and carboxyltransferase (CT). It is a multi-subunit enzyme in most prokaryotes, whereas it is a large, multi-domain enzyme in most eukaryotes. References: PMID:15968460.
Identifier: HGNC group 3437
Parent terms: subgroup of Biotin-dependent carboxylases

Members (2):
- ACACB (acetyl-CoA carboxylase beta)
- ACACA (acetyl-CoA carboxylase alpha)
